# retinal rod cell

Organism: Danio rerio
Source: ZFIN single-gene phenotypes, by affected structure or process
Aspect: zebrafish anatomy

One of the two photoreceptor cell types of the vertebrate retina. In rods the photopigment is in stacks of membranous disks separate from the outer cell membrane. Rods are more sensitive to light than cones, but rod mediated vision has less spatial and temporal resolution than cone vision.

Genes whose perturbation gives this phenotype (84):
- chaf1b (chromatin assembly factor 1, subunit B): (decreased amount) chaf1b<t24412/t24412>; sb15Tg (TU) ZDB-PUB-071227-18
- ift70 (intraflagellar transport 70): (absence due to degeneration) ift70<m477/m477> ZDB-PUB-160519-37; (decreased amount) ift70<m477/m477> ZDB-PUB-160519-37; (malformed) ift70<m477/m477> (AB/TU) ZDB-PUB-070907-22
- cpt1aa (carnitine palmitoyltransferase 1Aa (liver)): (rod photoreceptor outer segment decreased amount) AB + MO1-cpt1aa ZDB-PUB-230505-43
- nrl (neural retina leucine zipper): (decreased amount) nrl<hzu16/hzu16>; kj2Tg ZDB-PUB-220305-14; (decreased amount) nrl<ua5009/ua5009>; kj2Tg/kj2Tg ZDB-PUB-201212-17; (absent) nrl<hzu16/hzu16>; kj2Tg ZDB-PUB-220305-14; 7 more
- chm (CHM Rab escort protein): (rod photoreceptor outer segment decreased distribution) chm<ru848/ru848> (AB) ZDB-PUB-231029-65
- tmem216 (transmembrane protein 216): (rod photoreceptor outer segment decreased distribution) tmem216<zf3395/zf3395> (AB/TU) ZDB-PUB-200721-5; (photoreceptor inner segment disorganized) tmem216<uab13/uab13> (AB) ZDB-PUB-221220-6; (cell body mislocalised) tmem216<zf3394/zf3394> (AB/TU) ZDB-PUB-200721-5; 1 more
- ahctf1 (AT-hook containing transcription factor 1): (decreased amount) ahctf1<ti262c/ti262c> ZDB-PUB-081105-5
- sf3b4 (splicing factor 3b, subunit 4): (rod photoreceptor outer segment decreased distribution) sf3b4<hi1159Tg/hi1159Tg> ZDB-PUB-230602-36; (decreased amount) sf3b4<hi1159Tg/hi1159Tg> ZDB-PUB-230602-36
- ush2a (Usher syndrome 2A (autosomal recessive, mild)): (rod photoreceptor outer segment decreased length) ush2a<hzu6/hzu6> ZDB-PUB-231010-56; (decreased amount) ush2a<hzu6/hzu6> ZDB-PUB-231010-56; (position) ush2a<hzu6/hzu6> ZDB-PUB-180923-3; 5 more
- pde6a (phosphodiesterase 6A, cGMP-specific, rod, alpha): (rod photoreceptor outer segment decreased area) pde6a<sa14581/sa14581> (AB) ZDB-PUB-210608-20
- abcc4 (ATP binding cassette subfamily C member 4 (PEL blood group)): (cell body mislocalised) abcc4<zf560/zf560> ZDB-PUB-190128-2
- irx1a (iroquois homeobox 1a): (decreased amount) WT + MO3-irx1a ZDB-PUB-060210-6; (decreased amount) WT + MO2-irx1a ZDB-PUB-060210-6; (decreased amount) WT + MO4-irx1a ZDB-PUB-101108-27
- wfs1a (Wolfram syndrome 1a (wolframin)): (decreased area) wfs1a<sa11465/sa11465> (AB) ZDB-PUB-220325-13
- tubgcp4 (tubulin gamma complex component 4): (absent) WT + MO1-tubgcp4 ZDB-PUB-150331-15
- lca5 (lebercilin LCA5): (rod photoreceptor outer segment degenerate) lca5<zf3156/zf3156> ZDB-PUB-190729-7
- ndrg1a (N-myc downstream regulated 1a): (photoreceptor outer segment decreased volume) TL + MO1-ndrg1a ZDB-PUB-161105-9
- znf513a (zinc finger protein 513a): (decreased amount) WT + MO1-znf513a ZDB-PUB-100830-5
- pdx1 (pancreatic and duodenal homeobox 1): (rod photoreceptor outer segment spatial pattern) pdx1<sa280/sa280> ZDB-PUB-211202-10; (decreased distribution) pdx1<sa280/sa280>; fl1Tg ZDB-PUB-211202-10; (rod photoreceptor outer segment truncated) pdx1<sa280/sa280> ZDB-PUB-211202-10; 4 more
- hes4 (hes family bHLH transcription factor 4): (rod photoreceptor outer segment morphology) her9<uky2/uky2> ZDB-PUB-200711-8; (decreased amount) her9<uky2/uky2> ZDB-PUB-200711-8; (decreased amount) her9<uky2/uky2>; fl1Tg ZDB-PUB-200711-8; 1 more
- egr1 (early growth response 1): (undifferentiated) AB + MO6-egr1 ZDB-PUB-130222-28
- nr2e3 (nuclear receptor subfamily 2, group E, member 3): (absent) nr2e3<zf3130/zf3130> ZDB-PUB-190127-20
- pomt2 (protein-O-mannosyltransferase 2): (apoptotic process increased process quality) pomt2<zf3886/zf3886> (AB/TU) ZDB-PUB-221212-6
- ift54 (intraflagellar transport 54): (absence due to degeneration) traf3ip1<tp49d/tp49d> ZDB-PUB-160519-37; (decreased amount) traf3ip1<tp49d/tp49d> ZDB-PUB-160519-37
- ift38 (intraflagellar transport 38): (decreased amount) cluap1<au5/au5> ZDB-PUB-140628-4; (decreased distribution) cluap1<au5/au5> ZDB-PUB-140628-4
- cep290 (centrosomal protein 290): (sensory epithelium regeneration increased process quality) cep290<fh297/fh297>; fl1Tg ZDB-PUB-220608-11; (cell population proliferation increased process quality) cep290<fh297/fh297>; fl1Tg ZDB-PUB-220608-11
- epb41l5 (erythrocyte membrane protein band 4.1 like 5): (increased distribution) epb41l5<b781/b781> ZDB-PUB-080825-4; (disorganized) epb41l5<b781/b781> ZDB-PUB-080825-4; (mislocalised) epb41l5<b781/b781>; fl1Tg ZDB-PUB-080209-7; 3 more
- crb2a (crumbs cell polarity complex component 2a): (increased distribution) AB + MO3-crb2a + MO4-crb2a ZDB-PUB-080825-4; (disorganized) AB + MO3-crb2a + MO4-crb2a ZDB-PUB-080825-4
- prom1b (prominin 1 b): (rod photoreceptor outer segment increased length) prom1b<hzu8/hzu8> ZDB-PUB-190801-20; (rod photoreceptor outer segment mislocalised) prom1b<hzu8/hzu8> ZDB-PUB-190801-20; (rod photoreceptor outer segment spatial pattern) prom1b<hzu8/hzu8> ZDB-PUB-190801-20
- ift74 (intraflagellar transport 74): (rod photoreceptor outer segment decreased amount) WT + MO2-ift74 ZDB-PUB-210911-10; (rod photoreceptor outer segment decreased distribution) WT + MO2-ift74 ZDB-PUB-210911-10; (rod photoreceptor outer segment decreased distribution) WT + MO2-ift74 + MO3-ift74 ZDB-PUB-210911-10; 5 more
- rer1 (retention in endoplasmic reticulum sorting receptor 1): (decreased amount) AB + MO2-rer1 ZDB-PUB-130403-6
- pcdh15b (protocadherin-related 15b): (has fewer parts of type retinal rod cell rod photoreceptor outer segment) pcdh15b<uot15/uot15> ZDB-PUB-211022-44; (has fewer parts of type retinal rod cell rod photoreceptor outer segment) pcdh15b<uot14/uot14> ZDB-PUB-211022-44; (rod photoreceptor outer segment decreased length) pcdh15b<uot14/uot14> ZDB-PUB-211022-44; 2 more
- uhrf1 (ubiquitin-like with PHD and ring finger domains 1): (morphology) uhrf1<hi3020Tg/hi3020Tg> ZDB-PUB-101209-12
- rho (rhodopsin): (degeneration) rho<fl9/+> ZDB-PUB-180914-5; (decreased amount) rho<fl7/+> ZDB-PUB-180914-5; (decreased amount) rho<fl9/+> ZDB-PUB-180914-5; 13 more
- stra6l (STRA6-like): (photoreceptor outer segment decreased length) stra6l<muz97/muz97> ZDB-PUB-171128-15; (photoreceptor outer segment mislocalised) stra6l<muz97/muz97> ZDB-PUB-171128-15; (photoreceptor outer segment decreased amount) stra6l<muz97/muz97> ZDB-PUB-171128-15; 1 more
- sec13 (SEC13 homolog, nuclear pore and COPII coat complex component): (aplastic) WT + MO2-sec13 ZDB-PUB-130408-14
- id2a (inhibitor of DNA binding 2a): (decreased amount) WT + MO1-id2a ZDB-PUB-101018-26
- clcc1 (chloride channel CLIC like 1): (structure) WT + MO1-clcc1 ZDB-PUB-180830-9; (decreased amount) clcc1<nds201/nds201> ZDB-PUB-180830-9; (structure) clcc1<nds201/nds201> ZDB-PUB-180830-9; 1 more
- mir18a (microRNA 18a): (increased amount) mir18a<mi5012/mi5012> ZDB-PUB-190108-10
- pomgnt1 (protein O-linked mannose N-acetylglucosaminyltransferase 1 (beta 1,2-)): (degeneration) pomgnt1<zf3359/zf3359> ZDB-PUB-200510-13
- cdk1 (cyclin dependent kinase 1): (decreased amount) cdk1<tju1/tju1> (TU) ZDB-PUB-210410-2
- pomt1 (protein-O-mannosyltransferase 1): (decreased distribution) pomt1<sa14667/sa14667> (AB) ZDB-PUB-240126-13
- pde6c (phosphodiesterase 6C, cGMP-specific, cone, alpha prime): (increased volume) pde6c<w59/w59> ZDB-PUB-160302-1; (degenerate) pde6c<w59/w59> ZDB-PUB-071219-20; (photoreceptor outer segment morphology) pde6c<rw76a/rw76a> ZDB-PUB-081001-18; 1 more
- chd7 (chromodomain helicase DNA binding protein 7): (photoreceptor cell outer segment organization decreased process quality) chd7<hsi3/hsi3> ZDB-PUB-221108-16; (rod photoreceptor outer segment decreased length) chd7<hsi3/hsi3> ZDB-PUB-221108-16; (rod photoreceptor outer segment decreased length) chd7<hsi3/+> ZDB-PUB-221108-16; 1 more
- gdf6a (growth differentiation factor 6a): (photoreceptor inner segment decreased length) gdf6a<s327/s327>; kj2Tg ZDB-PUB-200422-127; (photoreceptor inner segment morphology) gdf6a<s327/s327>; kj2Tg ZDB-PUB-200422-127; (photoreceptor inner segment distended) gdf6a<s327/s327>; kj2Tg ZDB-PUB-200422-127; 10 more
- cfap20 (cilia and flagella associated protein 20): (disorganized) cfap20<ua5025/ua5025> (AB) ZDB-PUB-221105-1; (decreased length) cfap20<ua5025/ua5025> (AB) ZDB-PUB-221105-1
- sacs (sacsin molecular chaperone): (increased amount) sacs<irc1/irc1> ZDB-PUB-250109-210; (morphology) sacs<irc1/irc1> ZDB-PUB-250109-210
- slc7a14a (solute carrier family 7 member 14a): (decreased amount) WT + MO1-slc7a14a ZDB-PUB-200111-7
- adipor1b (adiponectin receptor 1b): (decreased amount) WT + MO1-adipor1b ZDB-PUB-160923-10
- rpgrip1 (RPGR interacting protein 1): (absence due to degeneration) rpgrip1<fh314/fh314> ZDB-PUB-171206-7; (cell body mislocalised) rpgrip1<fh314/fh314> ZDB-PUB-171206-7; (photoreceptor inner segment mislocalised) rpgrip1<fh314/fh314> ZDB-PUB-171206-7; 5 more
- six7 (SIX homeobox 7): (increased amount) WT + MO1-six7 ZDB-PUB-160409-2; (cell population proliferation increased occurrence) WT + MO1-six7 ZDB-PUB-160409-2; (increased amount) six7<fl4/fl4> ZDB-PUB-160409-2
- exoc5 (exocyst complex component 5): (photoreceptor cell outer segment organization decreased process quality) exoc5<sa23168/sa23168>; fl1Tg (AB/TU) ZDB-PUB-210603-10; (photoreceptor outer segment decreased length) exoc5<sa23168/sa23168> ZDB-PUB-170722-5; (rod photoreceptor outer segment decreased length) exoc5<sa23168/sa23168> (AB/TU) ZDB-PUB-210603-10; 1 more
- cerkl (CERK like autophagy regulator): (photoreceptor outer segment disorganized) cerkl<hzu3/hzu3> ZDB-PUB-170412-3; (photoreceptor outer segment decreased length) cerkl<hzu3/hzu3> ZDB-PUB-170412-3; (photoreceptor outer segment degenerate) cerkl<hzu3/hzu3> ZDB-PUB-170412-3; 2 more
- kif3b (kinesin family member 3B): (decreased amount) kif3b<jj203/jj203> ZDB-PUB-170901-13; (photoreceptor outer segment decreased amount) kif3b<jj203/jj203> ZDB-PUB-170901-13; (degenerate) kif3b<jj203/jj203> ZDB-PUB-170901-13
- rp1l1a (rp1 like 1a): (decreased functionality) rp1l1a<ua5017/ua5017> (AB) ZDB-PUB-201004-1
- rp2 (RP2 activator of ARL3 GTPase): (photoreceptor outer segment decreased length) rp2<hzu1/hzu1> (AB) ZDB-PUB-150603-4; (degeneration) rp2<hzu1/hzu1> (AB) ZDB-PUB-150603-4; (photoreceptor outer segment absent) AB + MO4-rp2 ZDB-PUB-110207-17; 3 more
- sigmar1 (sigma receptor chaperone 1): (decreased amount) sigmar1<f19/f19> ZDB-PUB-211025-40
- eys (EGF-like photoreceptor maintenance factor): (decreased amount) eys<sny14/sny14> ZDB-PUB-161016-10; (decreased amount) eys<sny10/sny10> ZDB-PUB-161016-10; (apoptotic process increased occurrence) eys<sny10/sny10> ZDB-PUB-161016-10; 2 more
- cc2d2a (coiled-coil and C2 domain containing 2A): (photoreceptor outer segment decreased length) cc2d2a<w38/w38> ZDB-PUB-110811-12; (photoreceptor outer segment malformed) cc2d2a<w38/w38> ZDB-PUB-110811-12; (photoreceptor inner segment disorganized) cc2d2a<uab16/uab16> (AB) ZDB-PUB-221220-6
- rab8a (RAB8A, member RAS oncogene family): (photoreceptor outer segment malformed) WT + MO2-rab8a ZDB-PUB-110811-12; (photoreceptor outer segment decreased length) WT + MO2-rab8a ZDB-PUB-110811-12
- srrm3 (serine/arginine repetitive matrix 3): (photoreceptor outer segment decreased length) srrm3<crg3/crg3> ZDB-PUB-220722-6; (photoreceptor outer segment disorganized) srrm3<crg3/crg3> ZDB-PUB-220722-6
- guca1c (guanylate cyclase activator 1C): (absent) guca1c<ucl1/ucl1> (AB) ZDB-PUB-200520-1
- ift88 (intraflagellar transport 88 homolog): (absence due to degeneration) ift88<tz288/tz288> ZDB-PUB-160519-37; (decreased amount) ift88<tz288/tz288> ZDB-PUB-160519-37; (morphology) ift88<tz288/tz288> ZDB-PUB-080527-11; 2 more
- fad: (decreased length) fad<tm63c/tm63c> ZDB-PUB-061010-4
- vps16 (VPS16 core subunit of CORVET and HOPS complexes): (rod photoreceptor outer segment decreased distribution) vps16<wsu4/wsu4> (AB) ZDB-PUB-240713-22; (rod photoreceptor outer segment decreased length) vps16<wsu4/wsu4> (AB) ZDB-PUB-240713-22
- vps11 (VPS11 core subunit of CORVET and HOPS complexes): (nucleus mislocalised) vps11<wsu1/wsu1> (AB) ZDB-PUB-110221-23
- b9d2 (B9 domain containing 2): (photoreceptor inner segment disorganized) b9d2<uab17/uab17> (AB) ZDB-PUB-221220-6
- cdhr1a (cadherin related family member 1a): (decreased amount) fl1Tg + CRISPR3-cdhr1a + CRISPR4-cdhr1a ZDB-PUB-201218-8
- arl13b (ARF like GTPase 13B): (photoreceptor outer segment decreased length) arl13b<hi459Tg/hi459Tg> ZDB-PUB-160830-4
- nek2 (NIMA-related kinase 2): (photoreceptor outer segment malformed) WT + MO1-nek2 ZDB-PUB-130927-22
- ift57 (intraflagellar transport 57 homolog (Chlamydomonas)): (morphology) ift57<hi3417Tg/hi3417Tg> ZDB-PUB-080527-11
- tbx2b (T-box transcription factor 2b): (increased amount) tbx2b<p25bbtl/p25bbtl> ZDB-PUB-160409-2; (increased amount) tbx2b<c144/c144> ZDB-PUB-090204-29; (increased amount) tbx2b<p25bbtl/p25bbtl> ZDB-PUB-090204-29; 2 more
- aipl2: (decreased amount) aipl2<s341/s341>; oki061Tg ZDB-PUB-200131-6
- dnmt1 (DNA methyltransferase 1): (morphology) dnmt1<s872/s872> ZDB-PUB-101209-12
- kif3a (kinesin family member 3A): (decreased amount) kif3a<ouc2004/ouc2004> ZDB-PUB-170901-13; (decreased amount) kif3a<sa1617/sa1617> ZDB-PUB-160519-37; (degenerate) kif3a<ouc2004/ouc2004>; fl1Tg ZDB-PUB-170901-13; 4 more
- mak (male germ cell-associated kinase): (apoptotic) mak<s351/s351> ZDB-PUB-240530-15
- insm1a (INSM transcriptional repressor 1a): (decreased amount) WT + MO3-insm1a ZDB-PUB-130709-31
- irx7 (iroquois homeobox 7): (decreased amount) AB + MO3-irx7 ZDB-PUB-120430-19; (decreased amount) AB + MO2-irx7 ZDB-PUB-120430-19
- kif17 (kinesin family member 17): (cellular quality) AB/TU + MO1-kif17 ZDB-PUB-080306-29
- mmachc (metabolism of cobalamin associated C): (decreased amount) mmachc<hg13/hg13>; kj2Tg; w254Tg ZDB-PUB-200403-116
- napbb (N-ethylmaleimide-sensitive factor attachment protein, beta b): (decreased amount) napbb<rw76b/rw76b> ZDB-PUB-130708-49
- rpgrb (retinitis pigmentosa GTPase regulator b): (photoreceptor outer segment malformed) WT + MO1-rpgrb ZDB-PUB-130927-22; (photoreceptor outer segment absent) AB + MO2-rpgrb ZDB-PUB-091215-31
- mks1 (MKS transition zone complex subunit 1): (photoreceptor inner segment disorganized) mks1<uab12/uab12> (AB) ZDB-PUB-221220-6
- dync1h1 (dynein, cytoplasmic 1, heavy chain 1): (malformed) dync1h1<mw20/mw20> ZDB-PUB-100427-11; (photoreceptor outer segment physical object quality) a125Tg + MO1-dync1h1 ZDB-PUB-100427-11; (malformed) dync1h1<mw20/mw20>; fl1Tg ZDB-PUB-100427-11; 1 more
- snrnp200 (small nuclear ribonucleoprotein 200 (U5)): (physical object quality) WT + MO1-snrnp200 ZDB-PUB-150703-2

Identifier: ZFA:0009275
Synonyms: retinal rod cells
Parent terms: is a eye photoreceptor cell
